Organism: Gallus gallus
Source: Gene Ontology annotations
Aspect: molecular function
Evidence codes: IBA biological aspect of ancestor

Genes annotated directly (1):
- HCRT (hypocretin neuropeptide precursor): enables, IBA

GO term: type 2 orexin receptor binding
Binding to a type 2 orexin receptor.
Identifier: GO:0031772
Synonyms: OX2 orexin receptor binding; type 2 hypocretin receptor binding
Parent terms: is a orexin receptor binding
